Organism: Drosophila melanogaster
Source: Gene Ontology annotations
Aspect: biological process
Further genes annotated only to more specific terms: 595
Evidence codes: IBA biological aspect of ancestor; IC inferred by curator; IDA direct assay; IEA electronic annotation; ISS sequence or structural similarity; NAS non-traceable author statement

Genes annotated directly (18):
- Pop4 (POP4 ribonuclease P/MRP subunit): involved in, NAS PMID:31287870; IEA
- scaRNA:PsiU2-38.40.42 (small Cajal body-specific RNA : PsiU2-38.40.42): involved in, IDA PMID:24149844; IEA
- Rpp25 (Ribonuclease P/MRP subunit p25): involved in, NAS PMID:31287870
- Rpp30 (RNaseP protein p30): involved in, NAS PMID:31287870
- scaRNA:PsiU2-35.45 (small Cajal body-specific RNA : PsiU2-35.45): involved in, IDA PMID:24149844; IEA
- Rpp20 (Ribonuclease P protein subunit p20): involved in, NAS PMID:31287870; IEA
- Rpp14a (Ribonuclease P/MRP subunit p14 a): involved in, NAS PMID:31287870
- scaRNA:PsiU2-55 (small Cajal body-specific RNA : PsiU2-55): involved in, IDA PMID:24149844; IEA
- scaRNA:PsiU1-6 (small Cajal body-specific RNA : PsiU1-6): involved in, IDA PMID:24149844; IEA
- Pop5 (POP5 ribonuclease P/MRP subunit): involved in, NAS PMID:31287870
- Adat1 (Adenosine deaminase, tRNA-specific 1): involved in, IEA; IBA
- scaRNA:MeU2-48 (small Cajal body-specific RNA : MeU2-48): involved in, IDA PMID:24149844
- LSm1 (Like Sm 1): involved in, ISS PMID:10908584
- Rpp14b (Ribonuclease P/MRP subunit p14 b): involved in, NAS PMID:31287870
- ldbr (lariat debranching enzyme): involved in, ISS PMID:10908584
- scaRNA:PsiU6-40 (small Cajal body-specific RNA : PsiU6-40): involved in, IDA PMID:24149844; IEA
- Pop1 (POP1 ribonuclease P/MRP subunit): involved in, NAS PMID:31287870
- Adar (Adenosine deaminase acting on RNA): involved in, IEA; IBA

Genes annotated directly: involved in, IEA (125):
- cbc (crowded by cid)
- CG14100 (uncharacterized protein)
- CG17768 (uncharacterized protein)
- CG18596 (uncharacterized protein)
- CG2100 (uncharacterized protein)
- CG2685 (uncharacterized protein)
- CG31550 (uncharacterized protein)
- CG32344 (uncharacterized protein)
- CG3732 (uncharacterized protein)
- CG3808 (uncharacterized protein)
- CG7246 (uncharacterized protein)
- CG7849 (uncharacterized protein)
- CG8414 (uncharacterized protein)
- CG8545 (uncharacterized protein)
- CG9346 (uncharacterized protein)
- cocoon (cocoon)
- crn (crooked neck)
- Csl4 (Csl4)
- Dcr-1 (Dicer-1)
- Dcr-2 (Dicer-2)
- drosha (drosha)
- fand (fandango)
- La (La autoantigen-like)
- Larp7 (La related protein 7)
- Nop60B (Nucleolar protein at 60B)
- PNPase (Polynucleotide phosphorylase)
- Prp39
- Prp6
- RluA-1 (RluA pseudouridine synthase 1)
- RluA-2 (RluA pseudouridine synthase 2)
- Rnp4F (RNA-binding protein 4F)
- Rpp21 (Ribonuclease P/MRP subunit p21)
- Rrp45 (Rrp45)
- Rrp5
- Rrp6 (Rrp6)
- Rtc1 (Rtc1)
- Rtca (RNA 3'-terminal phosphate cyclase)
- RtcB (RtcB RNA ligase)
- scaf6 (SR-related CTD associated factor 6)
- scaRNA:MeU1b-A234 (small Cajal body-specific RNA : MeU1b-A234)
- scaRNA:MeU5-C46 (small Cajal body-specific RNA : MeU5-C46)
- Sf3a1 (Splicing factor 3a subunit 1)
- SmD1 (Small ribonucleoprotein particle protein SmD1)
- SmD3 (Small ribonucleoprotein particle protein SmD3)
- snoRNA:M (ncRNA)
- snoRNA:Me18S-A1576 (ncRNA)
- snoRNA:Me18S-A425 (ncRNA)
- snoRNA:Me18S-C1096 (ncRNA)
- snoRNA:Me18S-G1358a (ncRNA)
- snoRNA:Me18S-G1358b (ncRNA)
- snoRNA:Me18S-G1358c (small nucleolar RNA Me18S-G1358c)
- snoRNA:Me18S-U1356a (ncRNA)
- snoRNA:Me18S-U1356b (ncRNA)
- snoRNA:Me18S-U1356c (ncRNA)
- snoRNA:Me28S-A1322 (ncRNA)
- snoRNA:Me28S-A2564 (ncRNA)
- snoRNA:Me28S-A2589a (ncRNA)
- snoRNA:Me28S-A2589b (ncRNA)
- snoRNA:Me28S-A2589c (ncRNA)
- snoRNA:Me28S-A2634a (ncRNA)
- snoRNA:Me28S-A2634b (ncRNA)
- snoRNA:Me28S-A2634c (ncRNA)
- snoRNA:Me28S-A774a (ncRNA)
- snoRNA:Me28S-A774b (ncRNA)
- snoRNA:Me28S-A982a (ncRNA)
- snoRNA:Me28S-A982b (ncRNA)
- snoRNA:Me28S-C2645a (ncRNA)
- snoRNA:Me28S-C2645b (ncRNA)
- snoRNA:Me28S-C2645c (ncRNA)
- snoRNA:Me28S-C3227a (ncRNA)
- snoRNA:Me28S-C3227b (ncRNA)
- snoRNA:Me28S-C788a (ncRNA)
- snoRNA:Me28S-C788b (ncRNA)
- snoRNA:Me28S-G1083a (ncRNA)
- snoRNA:Me28S-G1083b (ncRNA)
- snoRNA:Me28S-G1083c (ncRNA)
- snoRNA:Me28S-G1083d (ncRNA)
- snoRNA:Me28S-G3113a (ncRNA)
- snoRNA:Me28S-G3113b (ncRNA)
- snoRNA:Me28S-G3255a (ncRNA)
- snoRNA:Me28S-G3255b (ncRNA)
- snoRNA:Me28S-G3277a (ncRNA)
- snoRNA:Me28S-U3344a (ncRNA)
- snoRNA:Me28S-U3344b (ncRNA)
- snoRNA:MeU6-A47 (ncRNA)
- snoRNA:nop5-x16-a (ncRNA)
- snoRNA:Or-CD11a (ncRNA)
- snoRNA:Or-CD11b (ncRNA)
- snoRNA:Or-CD11c (ncRNA)
- snoRNA:Psi18S-1377a (ncRNA)
- snoRNA:Psi18S-1377b (ncRNA)
- snoRNA:Psi18S-1377c (ncRNA)
- snoRNA:Psi18S-1377d (ncRNA)
- snoRNA:Psi18S-1377e (ncRNA)
- snoRNA:Psi18S-1820 (ncRNA)
- snoRNA:Psi18S-1854a (ncRNA)
- snoRNA:Psi18S-1854b (ncRNA)
- snoRNA:Psi18S-1854c (ncRNA)
- snoRNA:Psi18S-841a (ncRNA)
- snoRNA:Psi18S-841b (ncRNA)
- snoRNA:Psi18S-841c (ncRNA)
- snoRNA:Psi18S-841d (ncRNA)
- snoRNA:Psi28S-1192b (ncRNA)
- snoRNA:Psi28S-1192c (ncRNA)
- snoRNA:Psi28S-1192d (ncRNA)
- snoRNA:Psi28S-2876 (ncRNA)
- snoRNA:Psi28S-3316a (ncRNA)
- snoRNA:Psi28S-3316b (ncRNA)
- snoRNA:Psi28S-3316c (ncRNA)
- snoRNA:Psi28S-3316d (ncRNA)
- snoRNA:Psi28S-3316e (ncRNA)
- snoRNA:Psi28S-3327a (ncRNA)
- snoRNA:Psi28S-3327b (ncRNA)
- snoRNA:Psi28S-3327c (ncRNA)
- snoRNA:Psi28S-3378 (ncRNA)
- snoRNA:U3:9B (ncRNA)
- Spf45 (Spf45)
- Spx (Spliceosomal protein on the X)
- su(f) (suppressor of forked)
- su(w[a]) (suppressor of white-apricot)
- TBPH (TAR DNA-binding protein-43 homolog)
- Trmt61 (tRNA methyltransferase 61)
- tsu (tsunagi)
- Uhg3 (U snoRNA host gene 3)
- wmd (wing morphogenesis defect)

Genes annotated directly: involved in, IBA (7):
CG1142, CG4622, CG6833, Exd2, l(2)10685, Nbr, WRNexo

Shown not to apply (1):
- mRpL44 (mitochondrial ribosomal protein L44): involved in, IC

Complexes and other annotated entities (1):
- Ribonuclease MRP complex: involved in, NAS PMID:31287870

GO term: RNA processing
Any process involved in the conversion of one or more primary RNA transcripts into one or more mature RNA molecules.
Identifier: GO:0006396
Parent terms: is a primary metabolic process; part of gene expression; part of RNA biosynthetic process
Child terms with annotated genes: tRNA-type intron splice site recognition and cleavage (3); mitochondrial RNA processing (26); RNA 5'-end processing (37); rRNA processing (171); mRNA processing (307); tRNA processing (99); RNA splicing (268); snRNA processing (35); RNA 3'-end processing (71); sno(s)RNA processing (11); regulatory ncRNA processing (56)
